# STR LYPD6-RSPO2 GABA, allen brain

Organism: Homo sapiens
Source: Human Reference Atlas ASCT+B tables
Organ: allen brain
References: https://doi.org/10.64898/2025.12.15.694525

Gene markers (3):
- WIF1 (Wnt inhibitory factor 1)
- HGF (hepatocyte growth factor)
- RSPO2 (R-spondin 2)

Located in: striatum
